Organism: Homo sapiens
Source: Enrichr library BioPlex 2017
Set type: proteins that physically interact with the named protein or belong to its complex
Resource: http://bioplex.hms.harvard.edu/

Genes (29):
- BCL2L14 (BCL2 like 14)
- CABS1 (calcium binding protein, spermatid associated 1)
- CRYAB (crystallin alpha B)
- DNASE2B (deoxyribonuclease 2 beta)
- GLB1 (galactosidase beta 1)
- JOSD2 (Josephin domain containing 2)
- KANK4 (KN motif and ankyrin repeat domains 4)
- PCDH20 (protocadherin 20)
- PRMT2 (protein arginine methyltransferase 2)
- RNF19B (ring finger protein 19B)
- STMN4 (stathmin 4)
- TBC1D14 (TBC1 domain family member 14)
- TMPRSS11B (transmembrane serine protease 11B)
- TRAPPC1 (trafficking protein particle complex subunit 1)
- TRAPPC10 (trafficking protein particle complex subunit 10)
- TRAPPC11 (trafficking protein particle complex subunit 11)
- TRAPPC12 (trafficking protein particle complex subunit 12)
- TRAPPC13 (trafficking protein particle complex subunit 13)
- TRAPPC14 (trafficking protein particle complex subunit 14)
- TRAPPC2L (trafficking protein particle complex subunit 2L)
- TRAPPC3 (trafficking protein particle complex subunit 3)
- TRAPPC4 (trafficking protein particle complex subunit 4)
- TRAPPC5 (trafficking protein particle complex subunit 5)
- TRAPPC6A (trafficking protein particle complex subunit 6A)
- TRAPPC6B (trafficking protein particle complex subunit 6B)
- TRAPPC8 (trafficking protein particle complex subunit 8)
- TRAPPC9 (trafficking protein particle complex subunit 9)
- TRMT61B (tRNA methyltransferase 61B)
- ZBED1 (zinc finger BED-type containing 1)

Gene list: TRAPPC2
